Gene list: absent t cells
Species: Mus musculus (genes given as human orthologs)
Database: Harmonizome dataset MPO Gene-Phenotype Associations
Description: absence of the lymphocytes that are responsible for cell-mediated immunity and immune system regulation (Mammalian Phenotype Ontology, MP_0008070)
Link: http://www.informatics.jax.org/searches/Phat.cgi?id=MP:0008070
Set type: phenotype
Association: gene-phenotype associations from phenotyping studies of knockout mice
Measurement: association by various assays depending on phenotype

Genes (22):
IL2RG, IL17F, LYST, TBX21, ITPKB, LAT, CD247, XRCC5, BCL11B, IKZF1, SH2D1A, PTPRC, DCLRE1C, RAG1, FOXN1, CD3E, IL7R, ZAP70, FOXP3, TCF12, IL17A, PRKDC
